Set: characterization
Species: Homo sapiens
Database: Harmonizome dataset GeneRIF Biological Term Annotations
Set type: biological term
Association: gene-biological term associations from literature-supported statements describing functions of genes
Measurement: association by literature curation

Genes (1049):
A2M AASS ABCA12 ABCA4 ABCB1 ABCB11 ABCB4 ABCG1 ABCG2 ABCG5 ABCG8 ABHD14A ABO ACACB ACADSB ACE ACE2 ACKR3 ACKR4 ACP3 ACTB ADAM33 ADAMTS13 ADCYAP1R1 ADORA2A
ADSL AFP AGK AGL AGPAT5 AIFM1 AIRE AKIP1 AKT1 ALB ALDH2 ALDH3B1 ALOX12 ALPL ANKFY1 ANKRD42 ANO1 ANTXR2 ANXA2 ANXA6 AOX1 AOX2P APMAP APOA1 APOA2
APOE APP AQP2 AR ARHGAP12 ARHGEF10 ARID1B ARSG ARSI ARSJ ARSK ASAH1 ASAH2 ASB8 ASIC3 ASPN ASPRV1 ASTL ATF1 ATOX1 ATP6V0A4 ATP7A AUP1 B3GLCT B4GALNT4
BBS1 BCKDHA BCL10 BCL2L1 BCL3 BICD2 BID BIN1 BMAL2 BMF BMP15 BMPR2 BPIFA1 BRAF BRCA1 BRCA2 BRWD1 BUD23 C16orf89 C1GALT1C1 C1QA C1QB C1QC C1QTNF5 C3
C5 C9orf72 CA9 CAB39L CABYR CACNA1A CACNA1C CACNA1D CACNA1F CACNA1H CACNA2D1 CADPS2 CAGE1 CALB2 CAMK2A CAMK2B CANT1 CAPN11 CAPN5 CARD8 CASP1 CASP14 CASP9 CASR CATSPER1
CBFA2T2 CBL CBR1 CBS CCDC88A CCL19 CCL5 CCM2 CCND1 CCR5 CCT7 CD177 CD274 CD4 CD40LG CD46 CD81 CD83 CD86 CDA CDH1 CDKL5 CDKN1C CDKN2A CDX2
CEP120 CERK CES1 CES2 CES3 CETN2 CFC1 CFH CFHR1 CFI CFTR CGA CHEK1 CHGA CHODL CHRM3 CHRNA7 CHRNA9 CHST13 CHST14 CIB1 CIC CIDEC CLCN1 CLCN7
CLDN1 CLDN23 CLEC12A CLEC9A CLINT1 CLOCK CLPTM1L CMPK1 CNOT1 COASY COL18A1 COL1A1 COL3A1 COL7A1 COMT CPD CPNE8 CRAT CRHR1 CRP CRYAA CRYAB CRYBB1 CRYGD CSMD1
CSNK2A1 CSNK2A2 CSNK2B CST3 CTCF CTNNB1 CTSK CTSL CUX1 CXCL12 CXCR4 CYBA CYBRD1 CYCS CYGB CYP11B1 CYP17A1 CYP1A1 CYP1A2 CYP1B1 CYP21A2 CYP2A13 CYP2D6 CYP2J2 CYP7A1
CYP7B1 CYTL1 DARS2 DAXX DCAF11 DCLRE1C DDC DDX19B DDX42 DDX46 DEFA1 DEFB106A DES DHDDS DHFR DHX32 DICER1 DKK1 DLGAP4 DMD DNA2 DNAAF4 DNASE1 DNMT3A DNPH1
DOK7 DPP10 DRD2 DRD3 DRD4 DSPP DTX1 DUOX1 DYSF E2F1 EDNRA EED EEF1A1 EFNA4 EGFR EGLN1 EGLN2 EIF4A1 EIF4G1 ELAVL1 ELF5 ELMO3 ELN ELP5 EMILIN3
ENPP2 EPAS1 EPHA1 EPHA2 ERBB2 ERBB4 ERCC2 ERCC6L ERG ERI2 ESCO1 ESR1 ESR2 ESRRA ETV6 EWSR1 EXT1 EXT2 EZH2 EZR F10 F11 F5 F7 F8
FADD FADS1 FAM174C FBLN1 FBRS FBXL5 FBXW4 FCGR1A FCGR3B FCGRT FCN3 FCRL3 FCRL4 FCRL5 FERMT2 FFAR3 FGA FGF1 FGF12 FGF2 FGFR1 FGFR3 FH FHL1 FKBP1A
FLT1 FLT3 FMO2 FNDC3A FNIP2 FOSL1 FOXO6 FOXP3 FRG1 FTL FUT3 FXYD5 G6PC3 G6PD GADD45A GALNT10 GALNT12 GALNT13 GALNT14 GAPDHS GATA3 GBA1 GBF1 GC GCK
GDF9 GEM GEMIN7 GGCX GHR GHRL GHSR GIPC2 GIPC3 GIPR GJB2 GJB6 GLA GLI1 GLI3 GLIPR1 GLIS2 GLP1R GLRA1 GLRX2 GLS2 GLTP GLUD1 GLYATL2 GNB3
GOLGB1 GPHA2 GPHB5 GPR17 GPR183 GPR35 GPR55 GPT GRIA4 GRIK5 GSS GSTK1 GSTO1 GSTP1 GSTT1 GTF2IRD1 GTF3C1 GZMM H2AX HADHA HADHB HAS1 HBA1 HBA2 HBB
HBD HBE1 HCRTR2 HDAC10 HDAC11 HDAC7 HEBP1 HEPACAM HEXB HFE HGF HGSNAT HIF1A HIPK2 HLA-A HLA-B HLA-C HLA-DPB1 HLA-DQB1 HLA-DRB1 HLA-G HMGB1 HMGCR HNF4A HNRNPA3
HP HPSE HRH1 HRH3 HSD11B1 HSD11B1L HSD3B2 HSF2 HSPA5 HSPB1 HSPBAP1 HTR4 HTT HYAL1 HYAL3 IAPP IDH1 IDO1 IDO2 IDS IER3 IFIT3 IFT20 IFT80 IGH
IKBKB IKZF1 IL12A IL12B IL13RA2 IL17A IL23R IL4 IL4R IL6ST ILK INHA INTS6 IP6K1 IPPK IQGAP1 IRAK3 IRAK4 IRF1 IRF5 ITGA2B JKAMP KARS1 KCNA1 KCNA5
KCNB1 KCNC4 KCNE3 KCNH2 KCNJ2 KCNK6 KCNQ1 KCNRG KCTD6 KHDRBS2 KIF11 KIR2DL5A KLF11 KLF4 KLF6 KLHL12 KLHL6 KLK2 KLK3 KLK4 KLK6 KPNA2 KRAS KREMEN1 KRIT1
LAMA3 LCK LCORL LCT LDHD LDLRAP1 LEF1 LEP LGALS3 LHCGR LIFR LIG4 LINS1 LIPA LLGL2 LMLN LORICRIN LPCAT3 LPCAT4 LRRC7 LRRFIP2 LRRK1 LTC4S LYPD6 MAGEA10
MAGED2 MALT1 MAMLD1 MAP2K1 MAP2K2 MAPK14 MAPT MARCO MATN3 MBL2 MBOAT4 MC1R MC3R MC4R MCAM MCHR2 MCOLN1 MCOLN3 MCU MECP2 MET METAP2 MFAP2 MFSD8 MGAT3
MGAT5 MGLL MIOX MIR200A MIR200B MIR21 MIR223 MIRLET7A2 MIRLET7G MITF MKX MLANA MLC1 MLH1 MMAB MMP14 MMP2 MMP25 MMP26 MNS1 MNX1 MPC2 MPL MPZL1 MR1
MRC2 MRE11 MRTO4 MSH2 MSN MSRA MT-ND1 MT-ND5 MTBP MTOR MTPAP MUC5AC MUTYH MYADM MYC MYCN MYH14 MYH7 MYH9 MYO6 NAA10 NAA80 NAAA NANOG NCR2
NECAP2 NEIL1 NEK3 NEK6 NEK8 NEU1 NEWENTRY NF1 NF2 NFE4 NFIA NGB NLGN3 NLRC3 NLRP5 NME1 NMNAT1 NOB1 NOD1 NOL4L NOS1 NOS1AP NOTCH1 NOTCH2 NOXA1
NOXO1 NPBWR1 NPBWR2 NPC1 NPC2 NPM1 NPM2 NPM3 NPPB NPPC NR5A1 NR6A1 NRAS NRDC NRSN1 NRXN3 NSUN5 NUAK2 NUDT19 NUDT9 NUFIP2 OBSL1 OCA2 OGA OGG1
OGN OR2AG1 ORC4 ORM1 OSR1 OTOL1 OVGP1 OXSM OXSR1 P2RY12 PAH PANK1 PAPSS1 PARK7 PATZ1 PC PCNA PCP2 PDCD10 PDCD4 PDE4A PDE4D PDE6B PDE8A PDE8B
PDGFRB PDP1 PDRG1 PECAM1 PEPD PFKFB3 PHF19 PHF8 PHLPP1 PHLPP2 PHOX2B PI4KB PIGR PIK3CA PIK3CD PIK3R5 PILRB PIN1 PIP4P1 PIP4P2 PKD1 PKD2 PKHD1 PKLR PKP2
PLA2G6 PLAAT3 PLAAT4 PLAG1 PLAU PLEKHF1 PLG PLIN4 PLOD1 PLOD2 PLOD3 PLSCR4 PLXND1 PMM2 POLG2 POLQ POLR1D POLRMT POMT2 PON1 PON3 PORCN POSTN PPM1D PPM1L
PPP1R12B PPP1R14C PPP2CA PRDX5 PRICKLE4 PRKAA2 PRKAB2 PRKAG2 PRKAG3 PRKDC PRKG2 PRKN PRLHR PRLR PRMT2 PRNP PROM2 PRPF31 PRRG2 PRRG4 PSEN1 PSEN2 PTDSS1 PTDSS2 PTEN
PTGDR2 PTGDS PTGIR PTGIS PTGS1 PTGS2 PTK2 PTPN11 PTPN9 PTPRE PTS QRFP QRFPR RAB11A RAB27A RAB3C RABL6 RAC1 RAD51 RAD9A RASSF1 RBKS RBP4 RBPJ RCHY1
RDH16 RDX RECQL REG1A RET REXO1 RGS13 RGS18 RGS4 RHD RHOV RHOXF1 RIC3 RLN2 RNASEH1 RNASEL RNF11 RNF38 ROCK2 RPA1 RPA2 RPGR RPL13A RPRD1A RPS6KA2
RPS6KC1 RPSA RRM2 RS1 RTKN2 RTN3 RTN4 RUNX1 RUNX2 RUSF1 S100A3 S100A7 S100A7A S100P SALL3 SALL4 SAT1 SCARB1 SCARF1 SCART1 SCD SCD5 SCN1A SCN1B SCN2A
SCN3A SCN4B SCNN1B SDC1 SEC16B SELL SEMA3E SEMA6C SEMA6D SEPTIN10 SEPTIN8 SERPINA1 SERPINA9 SERPINE1 SERPINF2 SET SETD7 SGPP2 SH3BP1 SHBG SHH SIDT1 SIGLEC11 SIRT1 SKAP2
SLBP SLC10A5 SLC10A7 SLC11A2 SLC12A5 SLC12A8 SLC13A2 SLC13A5 SLC15A1 SLC18A2 SLC19A1 SLC19A2 SLC19A3 SLC1A3 SLC20A1 SLC20A2 SLC22A6 SLC25A15 SLC25A19 SLC25A2 SLC25A26 SLC26A1 SLC26A2 SLC26A3 SLC26A4
SLC28A2 SLC28A3 SLC29A1 SLC29A2 SLC2A1 SLC2A3 SLC30A5 SLC31A1 SLC39A13 SLC41A1 SLC44A1 SLC44A4 SLC47A1 SLC47A2 SLC4A1 SLC52A1 SLC52A2 SLC52A3 SLC5A7 SLC5A8 SLC6A2 SLC7A6OS SLC8A1 SLC9B1 SLF1
SMAD3 SMAD4 SMARCAL1 SMN1 SMN2 SMO SMPD1 SNCA SOCS3 SOD1 SP1 SP7 SPA17 SPA17P1 SPATA7 SPHK1 SPHKAP SPINK5 SPOCK2 SPTA1 SPTBN1 SQSTM1 SSB SSNA1 SSU72
ST3GAL3 ST3GAL5 ST8SIA1 STAT1 STAT6 STATH STEAP2 STIL STK11 STRA8 STRADA STXBP5 STYK1 SUMF1 SUMO1 SYBU SYNDIG1L SYNPR SYT1 TAX1BP3 TBX1 TBXA2R TCF7L2 TDG TDP2
TENT5A TERC TERT TF TFAM TFAP2D TFB2M TFPT TFR2 TG TGFB1 TGFBI TGFBR1 TGM2 TGS1 THBS1 THBS4 THEMIS THPO TLCD3A TLR2 TLR4 TMEM106B TMEM132A TMEM201
TMEM259 TMPRSS15 TMPRSS2 TMPRSS9 TMX2 TNF TNKS TNNC1 TOR2A TP53 TP73 TPGS1 TPH2 TPI1 TPMT TRAK2 TRAPPC6A TREML1 TRIM36 TRMT1L TRMU TRPV6 TSHR TTLL2 TTLL3
TTLL4 TTN TWIST1 TXN TYROBP TYSND1 UBE2D1 UBTD1 UGT1A1 UGT2A3 UNG UPP1 UPRT USB1 USF1 USP11 USP25 USP28 UTP25 UTS2R UXS1 VAMP7 VANGL1 VEGFA VHL
VIPR1 VIPR2 VSIG4 WASHC5 WDR17 WDR83 WRN XPO1 XRCC4 XYLT1 XYLT2 YARS2 YIPF3 ZCCHC17 ZFP28 ZGLP1 ZMPSTE24 ZNF23 ZNF284 ZNF304 ZNF317 ZNF354C ZNF692 ZNRF4
